Organism: Arabidopsis thaliana
Source: Gene Ontology annotations
Aspect: molecular function
Evidence codes: IBA biological aspect of ancestor; ISS sequence or structural similarity

Genes annotated directly (1):
- HIS1-3 (histone H1-3): enables, ISS PMID:9247544

Genes annotated directly: enables, IBA (4):
HON4, HMGA, AT2G30620, AT1G06760

GO term: nucleosomal DNA binding
Binding to the DNA portion of a nucleosome.
Identifier: GO:0031492
Parent terms: is a chromatin DNA binding; is a nucleosome binding
